# prostaglandin transport (GO:0015732)

Organism: Mus musculus
Source: miEAA, GO Annotations indirect mature

microRNAs (19):
mmu-let-7b-5p, mmu-miR-1187, mmu-miR-1198-5p, mmu-miR-129-5p, mmu-miR-147-3p, mmu-miR-210-3p, mmu-miR-297a-5p, mmu-miR-297b-5p, mmu-miR-297c-5p, mmu-miR-466a-5p, mmu-miR-466d-5p, mmu-miR-466e-5p, mmu-miR-466i-5p, mmu-miR-466k, mmu-miR-466l-5p, mmu-miR-466p-5p, mmu-miR-511-3p, mmu-miR-669n, mmu-miR-692
